# mesomere 1

Organism: Mus musculus
Source: Alliance of Genome Resources curated wild-type expression
Aspect: anatomical structure

Genes expressed here (14):
- Dmrta2 (doublesex and mab-3 related transcription factor like family A2): (TS20, RNA in situ) PMID:41630050
- Dmrtb1 (DMRT-like family B with proline-rich C-terminal, 1): (TS20, RNA in situ) PMID:41630050
- Lhx1 (LIM homeobox protein 1): (TS19, RNA in situ) PMID:37298722
- Lhx2 (LIM homeobox protein 2): (TS19, RNA in situ) PMID:37298722
- Lhx5 (LIM homeobox protein 5): (TS19, RNA in situ) PMID:37298722
- Meis2 (Meis homeobox 2): (TS22, RNA in situ) PMID:37298722
- Nkx2-2 (NK2 homeobox 2): (TS19, RNA in situ) PMID:37298722
- Otx2 (orthodenticle homeobox 2): (TS19, RNA in situ) PMID:37298722
- Pitx1 (paired-like homeodomain transcription factor 1): (TS22, RNA in situ) PMID:37298722
- Pou4f1 (POU domain, class 4, transcription factor 1): (TS22, RNA in situ) PMID:37298722
- Rprm (reprimo, TP53 dependent G2 arrest mediator candidate): (TS19, RNA in situ) PMID:37298722
- Sall3 (spalt like transcription factor 3): (TS19, RNA in situ) PMID:37298722
- Sfrp1 (secreted frizzled-related protein 1): (TS19, RNA in situ) PMID:37298722
- Wnt8b (WNT family member 8B): (TS19, RNA in situ) PMID:37298722

Identifier: EMAPA:38281
Parent terms: is a mesomere
